decreased ribosome binding
Schizosaccharomyces pombe, PomBase single-locus phenotype annotations

A molecular function phenotype in which occurrence of ribosome binding by a gene product (usually a protein) in a mutant is decreased. The affected gene product may be encoded by the mutated gene, or by a different gene.

Identifier: FYPO:0007525
Synonyms: reduced ribosome binding
Parent terms: is a binding phenotype

Genes whose perturbation gives this phenotype (6):
- cpc2 (40S ribosomal protein RACK1): cpc2-R36D,K38E (amino_acid_mutation, Not assayed or wild type, microscopy) PMID:19625445
- mpa1 (protein Mpa1): mpa1delta (deletion, Western blot assay) PMID:34119521
- mtf2 (translation protein): mtf2delta (deletion, Other) PMID:38499152
- mti2 (translation initiation factor IF-2Mt): mti2delta (deletion, Western blot assay) PMID:40427588; mti2delta-insertion (partial_amino_acid_deletion, Knockdown, Western blot assay) PMID:40427588
- ppr10 (protein Ppr10): ppr10deltaPPR (partial_amino_acid_deletion, Knockdown, Western blot assay) PMID:34119521; ppr10delta (deletion, Western blot assay) PMID:34119521; ppr10delta (deletion, quantitative PCR) PMID:34119521
- rtc3 (SBDS family protein Rtc3): rtc3-K68E,H96A,R97E (amino_acid_mutation, Not assayed or wild type, Co-immunoprecipitation experiment) PMID:42129552; rtc3-K68E (amino_acid_mutation, Not assayed or wild type, Co-immunoprecipitation experiment) PMID:42129552
